GO0043015 gamma tubulin binding
Homo sapiens, miEAA, miRWalk GO mature

microRNAs (27):
- hsa-let-7b-5p
- hsa-let-7e-5p
- hsa-miR-122-5p
- hsa-miR-124-3p
- hsa-miR-1245a
- hsa-miR-128-3p
- hsa-miR-146a-5p
- hsa-miR-148b-3p
- hsa-miR-16-5p
- hsa-miR-17-5p
- hsa-miR-18a-3p
- hsa-miR-192-5p
- hsa-miR-193b-3p
- hsa-miR-215-5p
- hsa-miR-221-3p
- hsa-miR-23b-3p
- hsa-miR-26b-5p
- hsa-miR-30c-5p
- hsa-miR-335-5p
- hsa-miR-339-5p
- hsa-miR-34a-5p
- hsa-miR-375-3p
- hsa-miR-421
- hsa-miR-423-5p
- hsa-miR-505-3p
- hsa-miR-615-3p
- hsa-miR-7-5p
